Gene set: caveolin-1
Species: Homo sapiens
Database: Harmonizome dataset Phosphosite Textmining Biological Term Annotations
Set type: biological term
Association: protein-biological term associations by occurrence of biological term in abstracts of publications describing phosphosite on protein
Measurement: association by text-mining

Genes (31):
- AKT1 (AKT serine/threonine kinase 1)
- AR (androgen receptor)
- BCAR1 (BCAR1 scaffold protein, Cas family member)
- BCL2 (BCL2 apoptosis regulator)
- CAV1 (caveolin 1)
- CAV2 (caveolin 2)
- DNM2 (dynamin 2)
- EGFR (epidermal growth factor receptor)
- FYN (FYN proto-oncogene, Src family tyrosine kinase)
- GOLGA2 (golgin A2)
- JAK1 (Janus kinase 1)
- KDR (kinase insert domain receptor)
- MAPK1 (mitogen-activated protein kinase 1)
- MAPK14 (mitogen-activated protein kinase 14)
- MAPK3 (mitogen-activated protein kinase 3)
- NOS3 (nitric oxide synthase 3)
- PLCG1 (phospholipase C gamma 1)
- PLD1 (phospholipase D1)
- PLN (phospholamban)
- PPARG (peroxisome proliferator activated receptor gamma)
- PRKCA (protein kinase C alpha)
- PTK2 (protein tyrosine kinase 2)
- PTK2B (protein tyrosine kinase 2 beta)
- RPS6 (ribosomal protein S6)
- RPS6KA5 (ribosomal protein S6 kinase A5)
- SHC1 (SHC adaptor protein 1)
- SRC (SRC proto-oncogene, non-receptor tyrosine kinase)
- STAT1 (signal transducer and activator of transcription 1)
- STAT5A (signal transducer and activator of transcription 5A)
- TP53 (tumor protein p53)
- TRPV5 (transient receptor potential cation channel subfamily V member 5)
